# NONHSAG000259

Organism: Homo sapiens
Source: miEAA, NPInter mature

microRNAs (2):
hsa-miR-331-3p, hsa-miR-1249-3p
